# Renpenning syndrome

Organism: Caenorhabditis elegans
Source: Alliance of Genome Resources disease annotations
Evidence codes: IEA electronic annotation; IMP mutant phenotype

An intellectual disability that is characterized by small head size (microcephaly), long narrow face, short stature, small testes, and intellectual deficit which follows X-linked inheritance and presents most often in males.

Associated genes (1):
- pqbp-1.1 (WW domain-containing protein): implicated, IMP (tm3004) PMID:19119319 | implicated via orthology, IEA based on PQBP1 (Dme), PQBP1 (Hsa), Pqbp1 (Mmu)

Identifier: DOID:0060179
Synonyms: Golabi-Ito-Hall syndrome; Hamel Cerebropalatocardiac Syndrome; MRX55; MRXS3; MRXS8; Porteous Syndrome
Parent terms: is a syndromic X-linked intellectual disability; is a X-linked recessive disease; is a cerebral palsy
